# PIM3 (Pim-3 proto-oncogene, serine/threonine kinase)

Organism: Homo sapiens
Source: KEA3, BioGRID 2021 library
Content: binding partners from BioGRID

Interacting proteins (2):
FASN, HSP90AA1
